FANCM-MHF complex
Xenopus laevis, Gene Ontology annotations

A protein complex contains the proteins FANCM and MHF, or their orthologs, plays an essential role in DNA remodeling, protects replication forks, and is conserved in eukaryotes.

Identifier: GO:0071821
Parent terms: is a nuclear protein-containing complex
Aspect: cellular component
Evidence codes: IEA electronic annotation; ISS sequence or structural similarity

Genes annotated directly (1):
- cenps.L (centromere protein S L homeolog): part of, IEA; ISS
